Set: MPT_INCREASED_COLON_ADENOCARCINOMA_INCIDENCE
Species: Mus musculus
Database: MSigDB 2026.2.Mm, tumour phenotype ontology
Description: higher than normal incidence of a malignant neoplasm of epithelial cells in the colon
Exact source: MP:0009314

Members (5):
- Pole (polymerase (DNA directed), epsilon)
- Rnf20 (ring finger protein 20)
- Il10 (interleukin 10)
- Tgfb1 (transforming growth factor, beta 1)
- Lig4 (ligase IV, DNA, ATP-dependent)
